# E2F2 (E2F transcription factor 2)

Organism: Homo sapiens
Source: TFLink, small- and large-scale evidence

Targets (1509):
RAB11A VMP1 ZNF592 GTF2H4 RPL22 ABCD3 PABPN1 PHLDB1 RTP1 ARID3B SPCS3 DDX41 CCNI SCAMP1 CDCA7L IDH3A QRICH1 FGFR4 CHMP7 PLA2G6 INO80C NKTR LFNG RTN4 PRPF4
KCTD20 ID1 PALD1 ITSN1 DCLRE1C LDHA MTRNR2L8 RBM47 CATSPERD TMBIM6 MEIS1 MACC1 BRD8 VARS2 TRAJ7 ARV1 ACTMAP SNX5 MRPL17 NOL8 KIFBP TMEM14C SRCAP PRR11 RFESD
KHSRP ROCK2 PAPPA SLC2A8 PLEK2 CERK MATR3 LTB4R2 MCOLN1 RAD52 MCM4 MYL6B DNAI4 GPRC5C MNMIP1 SAE1 SEPTIN7 SNIP1 OCIAD1 RWDD1 ZBTB22 PLK1 FKBPL SMG5 ZNF180
NUP42 SIL1 ST7L HSPB6 DIAPH3 SLC15A1 MED23 HEG1 NOA1 GRHL2 NDRG1 ZNF213 TXK PTPN21 CDKL3 NT5DC3 ARHGAP32 PPP2R3C RNPEP MVK XPNPEP1 GLI1 CIC PIN4 SPIN1
MBD5 B4GAT1 ZNF774 TSPAN1 CLP1 PPP6R1 AOAH UBL5 LTAP1 UROS ITGB3BP TYW2 EDEM3 ZNF473 EFHC1 BTBD19 ZSCAN9 STXBP3 POP7 ADAMTSL5 CDIN1 PIBF1 HADHA ZBED8 CASR
CCDC47 PLEC DCP1B TSLIG1 TRAPPC9 HMGN1 TIPIN DPH5 MED28 PEX1 MAU2 SYNGR4 CIAO2A USF3 SREBF2 CUTC FBXO8 CYB5B PIK3R5 MLEC LRPPRC DDX11 HACD2 HMGB1 MEF2D
NDUFA2 ARL1 NR1D1 NOL9 PPM1J DOCK9 RND1 AKAP11 NPAT ARHGAP36 HDAC5 MPST CDC37 LDAH RSBN1 PKNOX1 IDH1 ENPP3 POLE2 CTDNEP1 SKA2 CCNB1 SLC24A1 ABCB10 UBE2M
SH3BGRL3 PHB1 ARRDC4 CD2BP2 ZNF614 STRN3 PRCP ENAH NUFIP2 GFM2 RDH16 GRIA4 DBT PKP2 DYNLRB2 TEDC1 B3GALNT2 ZNF701 MYL5 PIK3R2 STXBP1 NUP98 IFT56 RPS12 PPP2R5B
UBR4 HJURP ASAH2B ERI2 REXO4 AFF1 TNFRSF10B SH3BGRL2 VPS35L KCNG3 PHF14 PET100 NXN PKP3 RHBDD3 INTS2 FOXP2 EOLA2 CBY1 PIGL MYL12B LPCAT4 INCENP MRPL51 MZT1
CDCA3 ELOVL6 EXPH5 PFKM MYO15B TM4SF4 TMEM138 ATG2A ANXA2 IFT46 SRRM5 PISD LRRC1 FCF1 TOR3A PLBD1 ABHD10 TMEM126B MICOS10 ALKBH7 JADE2 TPX2 MYO1A ATXN2 METTL8
NAGK ATG4C VPS72 C4BPB RPLP0 TTI1 BCCIP MPPED2 ZNHIT3 USP36 APOLD1 MMAB SLC3A2 GNAS KIAA0825 TRIP4 SCRN3 MLH1 NCAPD2 FAM47E LAMA3 POLR1B EIF1AD CCDC33 THG1L
MEMO1 ZNF524 CUX1 INPP5J CDKN2C AP3B1 PSMD1 MAFF IFT52 GARS1 NOSIP PRR5 DUS4L NEIL1 C9orf43 SLC25A53 AMPD3 ANKRD17 CCNA2 TANK SAC3D1 PLAUR CEP97 FEZ2 ZNF584
CYB561A3 KNSTRN OXA1L OGA LINC03040 TAF11 NCLN PCBP2 N4BP1 TRBV30 EED ACTN1 NFKBIB SUCLG1 BIN1 MAP3K3 HACD1 GOSR2 MGST3 PSMC3IP EFNA3 PJA2 HMGXB3 MYO19 SNRPA
DDX42 POLD3 RAB11B EPHB6 NR6A1 SERINC1 ATF4 SLC30A10 GTF2A2 ARPC4 CCDC28B MIX23 CLSTN1 TMEM260 CSPP1 H2AC11 BORA MCM10 ESR2 TM4SF5 PHF23 H4C1 KRT8 COQ4 LSM5
KIAA0586 SUGP1 CEP44 PHF5A PROKR1 TLCD4-RWDD3 ATAD2 C2orf81 LRRC14 ZMYM6 DSG3 TJP3 PROSER3 DDIAS SFXN5 HEXIM1 MRPL27 EPM2A CPOX PPP1R13B PXMP2 SPINK4 YAP1 SGTB NFKBIZ
DNAAF3 ATP5PF MTR NIF3L1 PLEKHA8 KIF20A CEP57L1 RC3H2 N4BP2L1 RIN1 PIWIL1 E2F2 POLR2B ACSL1 METTL2A PEX16 DYNC2H1 DCP2 CDH17 VTA1 FBXO5 NDUFAB1 GCHFR TMEM144 SCEL
USP1 TMEM94 PPFIBP2 TRAF3IP2 ZSCAN2 GHDC RRAS RNASEK SLC2A13 TCP11L2 CSNK1D SMARCAD1 AOC3 FKBP14 MDC1 MKX KIAA1143 TNPO3 TRIM35 LBR SEC22C CEP120 CZIB DENND4A UTP18
MFAP1 UQCC1 TMC1 TNFRSF10A NCAPG2 DLG2 BET1L RPTOR SREK1IP1 AHCYL1 AP4S1 PLAU TPD52L2 EVPL BAZ1B CCNG2 HSD17B11 ZNF799 POT1 CENPE SUPT5H C2CD5 C1S FRAT1 UTRN
EXT2 FADS1 STXBP5L HIBCH PGAP2 CAPS2 PAK1IP1 TAF1C COPS4 FDXR WDR54 VRK3 PKIB TMEM209 POLR2K DTX1 DHX30 HDGF ILF3 USF1 C2CD3 POLR2H PREPL RPRD1B DHPS
INTS14 RAB10 SLC9A1 ATF7 OXNAD1 HMGCR VASP GALM ADAM11 CKAP5 NAV1 HSD17B12 LIPE RGS5 MSL1 RBM15 DNAJC25 TUBA4A TNFRSF10D RPL21 ZNF320 PPM1L EMG1 TUT1 CSNK1G3
CTDSP1 BZW1 RPS6 MOSPD3 PEF1 LTN1 NWD1 BORCS8 SATB2 MAP3K11 BMF STIP1 XRCC6 H2BC13 USP48 DPH1 LEMD3 PRSS16 ACO2 PCSK9 SLC35B1 MFAP3L RPS14 AMDHD1 MT1G
GDPGP1 MSH2 ATAD3A FOXO1 SLC4A1AP PTPRZ1 HSD17B4 FBXO24 SENP8 GABPA PUM3 SYNCRIP NSUN6 ZNF747 GGA1 CD320 YAE1 INTS4 DCTN3 MBTD1 ZNF576 SERPINE1 POLE3 KLHL7 TTC17
HESX1 SLC36A1 CEP63 CACUL1 POU2F1 CEP128 CDKN2A BECN1 USP37 PRKCSH DCTN1 NUDT9 KCNG4 TBCCD1 WBP2 TNFAIP8 CELSR3 WDR36 AHCYL2 ZNF616 DNAJB11 UBP1 SIRT2 EPG5 TBC1D32
TARS1 GTPBP3 PPID SLC7A7 DHDDS GTF2A1 RFX1 SH3BP5L ZFYVE27 MXI1 NRP1 HOMER1 ZFAND6 RIMKLB MMUT SPRYD4 ELK4 PCLO ANK3 EXOSC7 PRRG2 PLEKHA6 LIN54 KPNB1 NSA2
EMC3 KIAA1586 ALAS1 IL17RD ARL14 TMEM41B RPL35A LYRM2 DDX39A RECQL UBE2N CDC26 SOCS5 CYB561D2 COQ6 RPL26 FBXO9 ACTR6 LSR BCL9L PIK3C2B COX15 ANKRD40CL SNRNP200 CHAC1
PLEKHJ1 NUS1 DMRT2 VPS13C CENPA KIF15 ARL6IP5 POC1B-GALNT4 RNFT2 FAN1 SUZ12 CLDN7 HRH1 MLLT3 GLO1 CKAP2 CDT1 CLDN12 TSPY2 RYR3 NAIP SNX1 PURB C12orf43 TMX1
PIK3R3 TATDN3 PRR5L AHSA2P MYO9A UBOX5 ATR TMEM143 TUFM CCDC159 DNM1L VPS26B BZW2 UBXN8 ATG101 WRAP73 TMUB2 PHB2 NEK2 SECISBP2L SLC39A13 AATF POLR2M ANKHD1-EIF4EBP3 PPP1R37
RRM1 ARHGAP11B RSRC2 SEC61B ZNHIT2 MYRFL AOC2 FADS2 COMMD6 SH2B1 TARDBP EFCAB11 UQCC6 ATP8A1 ASB3 TLE1 BTD ARHGEF1 PRDM1 GPNMB LYRM1 CUL3 SLC41A2 PCNX3 PNISR
SPC24 DCUN1D3 TTC13 TOP6BL C9orf72 AMN1 METTL1 TLCD4 SMC2 ASXL1 DPAGT1 NEDD4 PRKAR1A RIC8B DTL MCM5 MYL12A UBE2I KNTC1 SLC30A5 NPM1 MGME1 TCF3 FBXO33 PPOX
ILK EPCAM RPS16 BCL3 HNRNPD PALB2 ATL2 ZNF823 FBXW7 UBE2B GNB2 CWC27 RNF44 EIF3H KCNC4 PIGW DPF2 TSPAN13 MEF2B KRR1 SCN8A BRI3BP RAD1 BRD2 RPL35
FZD1 CCNJL ADAMTS14 POP5 COL17A1 DDX3X PDK2 KDM4B TOPBP1 PPIC GFM1 H2AZ2 DPP3 FAM174B RPS26 COL4A2 BBLN MKNK1 ST6GAL1 CPNE8 PTK2B SLF1 SRP54 PIGB ATF2
THAP6 RNF128 DHX34 MPHOSPH6 RIOK2 SOD2 TMPRSS4 TENT2 ALKBH2 PNPO PPWD1 UPF2 PRKDC MPPE1 TMEM219 TRUB2 CENPU HINT3 RBBP6 NAA40 DCAF7 CCDC28A-AS1 FXR2 NR2C2 FRS2
MCFD2 C19orf48P MEA1 SSTR1 PRR7 OSBPL10 HOXA9 CENPF FLAD1 DLST WDR37 RPS9 PPP2R1B COMMD4 ATOSB FTO PDP2 WDR5 PPP3CB CACTIN PIKFYVE FBXL12 POU2F3 DRC9 MICAL3
OTUB2 CFAP20 THAP9 MED18 OASL TMEM248 COL7A1 SPAG16 FBXL5 SF3A2 MAPK7 KLHL27 NIBAN2 HROB MFSD6L DPH3 ITGB5 GALE MKKS DNAAF2 IGF2BP3 IP6K2 SART1 PRAG1 EXOSC2
NFATC2IP PSMC3 RRN3 NOLC1 CSTF3 BAHCC1 AKT2 PBX1 PPIL3 HSP90AB1 H2AC18 GLRX5 SSR4 LRR1 BRIX1 YIPF1 LARP4 RBM14 ATAD2B ETFBKMT BCL7B TGFB2 RPS15A GMNN CLIP1
MCM6 SNTB2 LONP1 CDC23 KIAA0319L RIC8A HRCT1 ELAC2 CRYZL1 ZNF687 CSTF2T COQ8B EIF3A PTPN23 BLVRA CNTRL VPS8 SELENOW NUP85 GON4L TBX3 RPGRIP1L POC1A VPS26C NOP14
AP1M1 PIGBOS1 MRPL11 ADD3 UBL7 UNC13D CHCHD3 ESRP2 VPS50 RAF1 NAB2 TMSB4X P2RY2 EWSR1 ZSCAN30 COX6B1 NUCKS1 TCEA1 TSLP ODAD2 HDGFL2 SLC25A23 MAT2B ESF1 PITX2
NCDN ANAPC13 LINGO2 HTD2 TNPO2 IGFBP3 H2BC15 PCSK4 PRRG3 TTC23 ACCS AHRR MTO1 RAD51 MAPRE1 COMT ITPRID2 TMEM165 PTGES3 ZNF484 DOHH CDK12 TERT RBSN SS18
C1orf174 ANGEL2 ABCC5 C1orf21 MPIG6B BIK MCTP2 XPO1 TP53BP2 POLG TPM3 GOLT1B C6orf141 TTC1 ATP5ME TP73 SERTAD1 TOP2A PABIR1 SLC22A5 SEC31A EIF3B DMXL2 PKD1L1 IRGQ
OAS1 CLCF1 YJU2 SMG8 ZNF133 KDSR MAPK14 FAM53C EBP MAP3K5 CLTC TIGD3 CLSPN CBLIF ZNF79 STK35 TSG101 ARHGEF38 VPS11 PRR15 SENP1 ZCCHC8 ARPC4-TTLL3 PHPT1 TBC1D15
TMEM97 XAB2 AVL9 MAP3K6 ENC1 ERP29 MRPS6 SECTM1 NAGA CREBZF PTCH1 SPAG9 STARD5 ASB9 BCL6 BUB1B TDP1 GAS2L1 KLHDC3 TMEM245 POLR3A EFCAB7 MCM7 WRAP53 RPL28
PCLAF ANKHD1 RPS25 ATM SUPT7L NOL12 KIF18A ARL6IP1 CRKL TDG DYRK4 SLBP ZNF785 SLC75A1 CDK5RAP2 ZFC3H1 SELENOP LRRC23 FIZ1 ELP5 LGALS4 TTF2 BOLA1 SESN1 PPP1R3E
TM2D1 H2AC12 RPS7 ERAP1 NCOA2 LPGAT1 LDAF1 NUBPL TAF6L NUTM1 EME1 RPP14 TNS3 FEM1A ODAD3 MED17 NR5A2 DNAJC25-GNG10 H3C1 NDUFS3 AP2S1 KIF11 CYRIB SLC60A2 UBAP2L
FHIT CIMIP1 PHF6 ANXA1 WSB2 PIAS1 DYNLT4 ALCAM SLC39A9 KAZALD1 TIGD4 NPEPL1 FLCN MGRN1 LHX1 GCDH INTS7 SLC35A3 SIDT2 MTMR11 PPP1R11 GNAL FAF1 PPM1D RBM48
RGL1 TPRA1 CDK7 ZNF709 STAM2 PTGS2 LARS1 SPRING EPDR1 CELF1 PAK4 CDC7 ADAM9 TMA16 EMSY ACAA1 NVL SKIDA1 ANKMY2 RALBP1 AP4M1 FOXD1 TBL1X CLN3 OXSR1
ZNF644 SNX8 NDUFAF5 RPAP1 GBA1 NUMA1 FCSK TM2D2 CDK1 PRPF40B HSPA13 DDX39B CCP110 PRKRIP1 KIF3A CCDC28A TRA2B POU2AF1 PTBP1 WASF2 AP3S2 CGGBP1 WHAMM TRAPPC4 EIF2B5
TMC4 JUP CYB5R5 DCLK1 GPATCH4 LMAN2 SEMA3C PIPOX BRAT1 U2AF2 SLMAP PRORP GINS1 SF3A3 ACAT2 GEMIN2 TLDC2 ASTE1 TOMM20L SMC5 GTPBP1 SHC4 CDCA4 EPM2AIP1 NEMP1
EHD1 PCM1 ERH UTS2B ZNF503 DYNC2I2 MCM8 RFC4 CENPQ SLX4IP SMIM31 CBLN1 RCHY1 RTP4 FBXO43 TMEM79 HEXIM2 RPS6KB1 CEP295 ZNRD2 SUN1 TSNAX-DISC1 ZNF564 LRSAM1 TMED4
ATF7-NPFF MTOR OAS2 HADHB CENPP CDK16 HMBS HMGB2 TRMT6 CCND3 IQCH C12orf76 SOHLH2 PTPMT1 EHD2 PRCC RDH13 TRPM2 RNASEK-C17orf49 SARM1 NOP10 ITPRIP SLCO2B1 TIMM8A IQCK
ASF1B PIK3C3 TTC21B PDCD4 ARFIP1 TMT1A EEF1AKMT3 CDIPT SEC16B ZNF106 VPS4A BCAS3 TLE4 SPRED2 HYAL2 PLK4 TMPO FERMT1 LRP3 MAGOH CENPT SPTLC3 MYCN ALDH4A1 BKGD
HEPH SRI CENPK SPC25 SLC2A3 AAGAB IDI1 RIOK3 PPME1 MANF ISG20L2 ANKRD13A CASP7 DELEC1 PPP4R3B RIF1 MICOS10-NBL1 SKP1 ZFP90 ARPC5 ERGIC2 RAB27A SALL1 PANK3 B9D1
SP110 RPS29 VPS4B TMEM87A PPCDC ASB14 SNRPB2 DNM2 CYP2S1 C19orf53 MIGA2 CASD1 CXCL2 COPS5 RPL19 MYC CLPTM1 GSTA4 E2F1 CACNA2D4 PPIG BTAF1 G3BP2 INPPL1 KBTBD4
C21orf58 METTL15 ETV6 STARD10 TEX2 YWHAG PSME3 H2AX PSIP1 ATG16L2 AGPAT4 ADGRE2 DUT NFATC4 TSNAX DCAF17 TMEM167B CSNK2A1 ELP6 CMC2 MPZL3 GATA3 DYNC2I1 WDR55 POC1B
MRTFA RPIA FAM156A C2CD2L RPL26L1 MSL2 CLASP2 GSPT1 NUF2 NR4A2 SLC25A3 MRPL3 CENPN COX5A ZSCAN25 AURKB SMC3 NIP7 UQCR11 LTBP1 ALG2 ELP3 LYPLAL1 RAD54L BORCS5
ZNF292 THAP11 PIWIL2 CFLAR RNF39 STAMBP CNOT9 PRKCI PHLDA1 KRT82 YARS2 TADA3 CIMIP5 SPRY4 CARNMT1 CLASP1 RBBP5 NUDT1 MMS22L SRSF1 STK31 FRMD4B ATP10B CDC6 TBL1XR1
CUL2 RGS20 SCYL2 RGL2 PARK7 GTF2E1 MTMR4 GORAB OAT SYT8 BANF1 CCDC9 ACSS2 MIA2 REEP6 PFDN5 XRCC5 QPCTL EIF2S2 TICRR ZNF543 IK MTMR14 AOC1 ZNF384
NAXE PDC C6orf52 CDK5RAP3 TAF5L ING3 SSBP1 SMARCAL1 CDCA7 GANC PRR14L SCML1 AIFM1 GTF3C2 C3orf38 GLIPR1L2 GINS3 METTL25B MTMR9 MOB3B COX16 GMEB1 VPS33B NCAPD3 AKR1B10
TNRC6B RAP1GAP GPRASP3 DIS3 NDC1 ARHGAP21 LIMA1 NAP1L4 BTBD7 NPRL2 FAM227A DCUN1D4 LRCH4 TGFA IMP3 CPEB4 ZFYVE26 PCOLCE CAP2 EID1 ITPRIPL2 SCP2 ARHGAP5 GRIPAP1 CDC45
PRKACA PDE8A RCAN1 PHF12 SNRPD2 MYL6 COX7A2L CDK13 LRRC41 RBBP4 TH METTL2B MMADHC MANSC1 NFIC SUB1 MVB12A NSL1 PARS2 H2AZ1 KIFC1 BRCA1 DESI1 ZBED11 BTBD10
RFWD3 RFXANK MRPL37 TEX261 AREL1 ACP3 MIA3 HACL1 PCSK6 RHEB FAM114A2 RPL5 FASTKD5 NCOA4 CDON FANCD2 CEP83 CMSS1 NDUFA7 ALG14 CDKN2D SEMA4B PLK3 CEP112 SPATS2L
MAP3K14 UQCRH CENATAC ANP32E RPS6KA1 UQCC2 ZNF250 MFAP3 MRM2
